GO term: immunoglobulin complex, circulating
Species: Bos taurus
Database: Gene Ontology annotations
Description: An immunoglobulin complex that is secreted into extracellular space and found in mucosal areas or other tissues or circulating in the blood or lymph. In its canonical form, a circulating immunoglobulin complex is composed of two identical heavy chains and two identical light chains, held together by disulfide bonds. Some forms of are polymers of the basic structure and contain additional components such as J-chain and the secretory component.
Identifier: GO:0042571
Synonyms: antibody
Parent terms: is a immunoglobulin complex; is a extracellular protein-containing complex
Child terms with annotated genes: IgA immunoglobulin complex, circulating (1)
Aspect: cellular component
Evidence codes: IBA biological aspect of ancestor

Genes annotated directly (2):
- A0A3Q1LPG0: part of, IBA
- A0A3Q1M3L6: part of, IBA

Further genes annotated to more specific terms (1):
PIGR
